nasal cavity adenocarcinoma
Xenopus tropicalis, Alliance of Genome Resources disease annotations

A nasal cavity carcinoma that derives from epithelial cells of glandular origin.

Identifier: DOID:4930
Synonyms: adenocarcinoma of nasal cavity; adenocarcinoma of the nasal cavity
Parent terms: is a adenocarcinoma; is a nasal cavity carcinoma
Evidence codes: IEA electronic annotation

Associated genes (1):
- clu (clusterin): marker via orthology, IEA based on CLU (Hsa)
